Set: renal system development
Species: Homo sapiens
Database: Harmonizome dataset GO Biological Process Annotations 2023
Description: The process whose specific outcome is the progression of the renal system over time, from its formation to the mature structure. The renal system maintains fluid balance and contributes to electrolyte balance, acid/base balance, and disposal of nitrogenous waste products. In humans, the renal system comprises a pair of kidneys, a pair of ureters, urinary bladder, urethra, sphincter muscle and associated blood vessels. (Gene Ontology, GO_0072001)
Link: http://amigo.geneontology.org/amigo/term/GO_0072001
Set type: biological process
Association: gene-biological process associations from curated gene annotations
Measurement: association by literature curation

Genes (59):
- ACE (angiotensin I converting enzyme)
- AGT (angiotensinogen)
- AGTR1 (angiotensin II receptor type 1)
- ARL3 (ARF like GTPase 3)
- BAG6 (BAG cochaperone 6)
- BMP4 (bone morphogenetic protein 4)
- C1GALT1 (core 1 synthase, glycoprotein-N-acetylgalactosamine 3-beta-galactosyltransferase 1)
- CENPF (centromere protein F)
- CEP290 (centrosomal protein 290)
- CYP4A11 (cytochrome P450 family 4 subfamily A member 11)
- CYP4A22 (cytochrome P450 family 4 subfamily A member 22)
- FOXC1 (forkhead box C1)
- FOXF1 (forkhead box F1)
- GATA3 (GATA binding protein 3)
- GLI2 (GLI family zinc finger 2)
- GREB1L (GREB1 like retinoic acid receptor coactivator)
- HAS2 (hyaluronan synthase 2)
- HELLS (helicase, lymphoid specific)
- HNF1B (HNF1 homeobox B)
- HYAL2 (hyaluronidase 2)
- IFT25 (intraflagellar transport 25)
- IFT27 (intraflagellar transport 27)
- IFT54 (intraflagellar transport 54)
- IFT88 (intraflagellar transport 88)
- ITGA8 (integrin subunit alpha 8)
- LHX1 (LIM homeobox 1)
- LRP4 (LDL receptor related protein 4)
- MME (membrane metalloendopeptidase)
- MYOCD (myocardin)
- NPHP3 (nephrocystin 3)
- PAX2 (paired box 2)
- PAX8 (paired box 8)
- PCSK5 (proprotein convertase subtilisin/kexin type 5)
- PCSK9 (proprotein convertase subtilisin/kexin type 9)
- PKD1 (polycystin 1, transient receptor potential channel interacting)
- POLR2D (RNA polymerase II subunit D)
- PROX1 (prospero homeobox 1)
- PYGO1 (pygopus family PHD finger 1)
- PYGO2 (pygopus family PHD finger 2)
- REN (renin)
- SALL1 (spalt like transcription factor 1)
- SIX1 (SIX homeobox 1)
- SIX2 (SIX homeobox 2)
- SOX17 (SRY-box transcription factor 17)
- STAT1 (signal transducer and activator of transcription 1)
- STRA6 (signaling receptor and transporter of retinol STRA6)
- SULF1 (sulfatase 1)
- SULF2 (sulfatase 2)
- TBX18 (T-box transcription factor 18)
- TCF21 (transcription factor 21)
- TFAP2A (transcription factor AP-2 alpha)
- TFAP2B (transcription factor AP-2 beta)
- TGFB2 (transforming growth factor beta 2)
- TGFBR1 (transforming growth factor beta receptor 1)
- VEGFA (vascular endothelial growth factor A)
- WFS1 (wolframin ER transmembrane glycoprotein)
- WNT4 (Wnt family member 4)
- WT1 (WT1 transcription factor)
- ZNG1A (Zn regulated GTPase metalloprotein activator 1A)
